Organism: Canis lupus familiaris
Source: Gene Ontology annotations
Aspect: molecular function
Evidence codes: IBA biological aspect of ancestor; IEA electronic annotation

Genes annotated directly (3):
- ACO1 (aconitase 1): enables, IEA; IBA
- ACO2 (aconitase 2): enables, IEA
- IREB2 (iron responsive element binding protein 2): enables, IBA

GO term: aconitate hydratase activity
Catalysis of the reaction: citrate = isocitrate. The reaction occurs in two steps: (1) citrate = cis-aconitate + H2O, (2) cis-aconitate + H2O = isocitrate. This reaction is the interconversion of citrate and isocitrate via the labile, enzyme-bound intermediate cis-aconitate. Water is removed from one part of the citrate molecule and added back to a different atom to form isocitrate.
Identifier: GO:0003994
Synonyms: aconitase activity
Parent terms: is a hydro-lyase activity
